# PC(14:1(9Z)/20:4(5Z,8Z,11Z,14Z))

Organism: Homo sapiens
Source: Harmonizome dataset HMDB Metabolites of Enzymes
Set type: metabolite
Association: protein-metabolite associations by manual literature curation
Measurement: association by literature curation

Genes (77):
- PCTP (phosphatidylcholine transfer protein)
- PLSCR3 (phospholipid scramblase 3)
- PITPNM1 (phosphatidylinositol transfer protein membrane associated 1)
- ATP8B3 (ATPase phospholipid transporting 8B3)
- PLD6 (phospholipase D family member 6)
- PLA2G4F (phospholipase A2 group IVF)
- PLSCR1 (phospholipid scramblase 1)
- ABCB4 (ATP binding cassette subfamily B member 4)
- PEMT (phosphatidylethanolamine N-methyltransferase)
- PLTP (phospholipid transfer protein)
- ATP11B (ATPase phospholipid transporting 11B (putative))
- PTDSS1 (phosphatidylserine synthase 1)
- APOA5 (apolipoprotein A5)
- PLA2G4C (phospholipase A2 group IVC)
- PNPLA6 (patatin like domain 6, lysophospholipase)
- LPCAT1 (lysophosphatidylcholine acyltransferase 1)
- PLA2G2C (phospholipase A2 group IIC)
- CHKA (choline kinase alpha)
- PLB1 (phospholipase B1)
- CEPT1 (choline/ethanolamine phosphotransferase 1)
- CLC (Charcot-Leyden crystal galectin)
- PLSCR2 (phospholipid scramblase 2)
- PLA2G3 (phospholipase A2 group III)
- LPCAT3 (lysophosphatidylcholine acyltransferase 3)
- SCGB1A1 (secretoglobin family 1A member 1)
- ATP10D (ATPase phospholipid transporting 10D (putative))
- PLA2G15 (phospholipase A2 group XV)
- SGMS2 (sphingomyelin synthase 2)
- PLA2G4D (phospholipase A2 group IVD)
- PLD4 (phospholipase D family member 4)
- PLA2G2F (phospholipase A2 group IIF)
- PITPNA (phosphatidylinositol transfer protein alpha)
- ATP8A2 (ATPase phospholipid transporting 8A2)
- PLD1 (phospholipase D1)
- ATP9A (ATPase phospholipid transporting 9A)
- PLA2G2D (phospholipase A2 group IID)
- MOGAT2 (monoacylglycerol O-acyltransferase 2)
- ATP8A1 (ATPase phospholipid transporting 8A1)
- LCAT (lecithin-cholesterol acyltransferase)
- PCYT1B (phosphate cytidylyltransferase 1B, choline)
- ATP8B2 (ATPase phospholipid transporting 8B2)
- PLA2G2A (phospholipase A2 group IIA)
- PLA2G5 (phospholipase A2 group V)
- PLD3 (phospholipase D family member 3)
- PLD2 (phospholipase D2)
- PLA2G12A (phospholipase A2 group XIIA)
- PLCD3 (phospholipase C delta 3)
- PLA2G2E (phospholipase A2 group IIE)
- LYPLA2 (lysophospholipase 2)
- CHPT1 (choline phosphotransferase 1)
- ATP10B (ATPase phospholipid transporting 10B (putative))
- LRAT (lecithin retinol acyltransferase)
- PLA2G4E (phospholipase A2 group IVE)
- PEBP1 (phosphatidylethanolamine binding protein 1)
- PITPNM3 (PITPNM family member 3)
- PITPNB (phosphatidylinositol transfer protein beta)
- ATP11C (ATPase phospholipid transporting 11C (ATP11C blood group))
- ATP11A (ATPase phospholipid transporting 11A)
- PLA2G12B (phospholipase A2 group XIIB)
- ATP10A (ATPase phospholipid transporting 10A (putative))
- PEBP4 (phosphatidylethanolamine binding protein 4)
- LPCAT2 (lysophosphatidylcholine acyltransferase 2)
- PLA2G6 (phospholipase A2 group VI)
- PLSCR4 (phospholipid scramblase 4)
- SGMS1 (sphingomyelin synthase 1)
- ATP8B4 (ATPase phospholipid transporting 8B4 (putative))
- PLA2G1B (phospholipase A2 group IB)
- ATP8B1 (ATPase phospholipid transporting 8B1)
- PITPNM2 (phosphatidylinositol transfer protein membrane associated 2)
- BDH1 (3-hydroxybutyrate dehydrogenase 1)
- PLA2G4B (phospholipase A2 group IVB)
- PCYT1A (phosphate cytidylyltransferase 1A, choline)
- PLA2G10 (phospholipase A2 group X)
- PLA2G4A (phospholipase A2 group IVA)
- ARFGAP1 (ARF GTPase activating protein 1)
- LYPLA1 (lysophospholipase 1)
- PLSCR5 (phospholipid scramblase family member 5)

Link: http://www.hmdb.ca/metabolites/HMDB07916
